Organism: Danio rerio
Source: ZFIN single-gene phenotypes, by affected structure or process
Aspect: zebrafish anatomy

Genes whose perturbation gives this phenotype (4):
- cdx1b (caudal type homeobox 1 b): (epithelial cell cuboid) WT + MO2-cdx1b ZDB-PUB-080924-3
- chd8 (chromodomain helicase DNA binding protein 8): (decreased thickness) chd8<sa19827/+> (AB) ZDB-PUB-221115-77
- ptbp1a (polypyrimidine tract binding protein 1a): (goblet cell decreased amount) ptbp1a<p50ada/p50ada> (TU) ZDB-PUB-090217-11; (goblet cell decreased amount) ptbp1a<p50ada/p50ada> (AB) ZDB-PUB-090217-11
- rps6ka3a (ribosomal protein S6 kinase A3a): (morphology) WT + MO1-rps6ka3a ZDB-PUB-070210-1

Phenotype: mid intestine epithelium
Intestinal epithelium which lines the lumen of the mid intestine.
Identifier: ZFA:0005127
Parent terms: is a intestinal epithelium; part of mid intestine
